Organism: Homo sapiens
Source: Harmonizome dataset DISEASES Text-mining Gene-Disease Association Evidence Scores
Set type: disease
Association: gene-disease associations from automated text-mining of biomedical literature
Measurement: association by text-mining

Genes (162):
ATP12A, ATP4A, TP53, PTGS2, GPX7, COX7A2, MAGOH, MTMR9, MAGOHB, ERBB2, CDX2, SI, MUC4, MAP7, ZNF217, MUC2, MUC6, EBF2, CDKN2A, GPX2, ADIPOR2, DHX15, LEP, SLC2A8, ADIPOR1,
NEIL2, DYRK2, MIR215, CCND1, CXCL14, RARG, MYH3, GADD45A, KRT16, TAGLN2, LEPR, SLC2A12, EPS8, SCO1, CYTL1, RFC3, ATP5F1B, SLC2A6, NDUFS3, CCN1, MUC5B, GAST, NXN, TIMP3, SAMM50,
TERT, CDH20, SULF2, PTF1A, P4HTM, AURKB, MXI1, SLC52A3, EGFR, NOX5, CDH1, MUC7, MUC3A, AMACR, AKT1, CNTLN, PLCE1, TACR3, TMEM51, RAD23B, SLC7A5, MUC1, RAD51, CARD9, EVPL,
CXCL3, GRB7, CGB7, PPP1R15A, KRT13, CGB5, EGR3, ELF3, FHIT, ITGA3, CGB3, CGB8, PTPN1, KRT4, S100A10, CDX1, CYP26A1, NAA10, GPBAR1, TACR2, ETV1, GHRL, CDC25B, IGF1R, TNFRSF6B,
MIB1, GADD45B, MYDGF, MIR203A, SLC2A9, EBF1, ANXA5, NME1, PGC, GNLY, MYBL2, IL1B, PTGDR, MIR31, GATA6, SERPINB2, NDUFAB1, BAX, LMX1B, HK1, STAT3, MIR21, HES5, AKT3, GZMA,
ODC1, SNRPN, ERCC1, TYMP, MKI67, KLK7, ETV4, ITGA6, PADI4, DAP, PDCD4, REEP5, PLA2G10, GSTP1, HNF1B, ERCC4, KAT5, CLDN4, AURKA, BCL10, GSTM5, NFIC, NFIX, CCNE1, ATR,
PLA2G2A, AICDA, CALD1, PYY, ALLC, GSTA4, APPL1, GATA4, GSTT2, GSTT2B, GSTZ1, KRAS

Gene set: esophagus adenocarcinoma
An esophageal carcinoma that derives_from epithelial cells of glandular origin. (Human Disease Ontology, DOID_4914)
